uterine disease
Drosophila melanogaster, Alliance of Genome Resources disease annotations

A female reproductive system disease that is located in the uterus.

Identifier: DOID:345
Synonyms: uterine diseases
Parent terms: is a female reproductive system disease
Child terms with annotated genes: endometritis (3); endometrial disease (140); adhesions of uterus (1); cervix disease (100); placenta disease (31); Uterine Neoplasms (220)
Evidence codes: IEA electronic annotation

Associated genes (2):
- Pvr (PDGF- and VEGF-receptor related): marker via orthology, IEA based on FLT1 (Hsa), PDGFRA (Hsa)
- scro (scarecrow): implicated via orthology, IEA based on NKX2-1 (Hsa)

Further genes annotated to more specific terms (235):
14-3-3zeta, Actbeta, agt, Akt, Alp1, Alp10, Alp11, Alp12, Alp2, Alp4, Alp5, Alp6, Alp7, Alp8, Alp9, alpha-Cat, Ama, Apc, Apc2, arm, ATP7, aurA, Axn, BI-1, bnl,
Bsg, btl, C901, CAH7, CAH9, Cbp53E, Ccm3, Cdk1, Cdk2, Cdk4, CG12951, CG16749, CG16998, CG31343, CG31704, CG32270, CG32271, CG32277, CG32536, CG33177, CG33178, CG3795, CG41520, CG42458, CG43366,
CG4467, CG4849, CG5849, CG5989, CG7560, CG8197, CG9095, chico, Cht10, Cht7, Cht9, Col4a1, conv, csw, CycB, CycD, CycE, CycG, Cyp312a1, Cyp4ad1, Cyp4d1, Cyp4d2, Cyp4g1, Cyp4p1, Dad,
dally, dap, Daxx, Dcp-1, Decay, Det, Diap1, Diap2, Dif, DIP-alpha, DIP-beta, DIP-epsilon, DIP-eta, DIP-gamma, DIP-iota, DIP-kappa, DIP-lambda, DIP-theta, DIP-zeta, dl, dlg1, dpa, dpp, Drice, drk,
eg, Egfr, Eno, Fak, Fas3, foxo, FoxP, fw, gig, gskt, GstT1, GstT2, GstT3, GstT4, gw, Hasp, HDAC1, HDAC3, HDAC6, hop, Hsc70-1, Hsc70-4, htl, HtrA2, Idgf1,
Idgf2, Idgf3, Idgf4, Idgf5, Idgf6, inaC, InR, ItgaPS4, Jra, kay, Kdm3, l(3)07882, lic, Lkb1, lok, lz, MCPH1, Med, MED4, mei-41, Meltrin, Mgstl, Mlh1, mre11, Msh6,
Myd88, N, ND-13A, Nmdar1, Nmdar2, Nos, Np, Nrg, nst, Nuak, Octbeta1R, Octbeta2R, Octbeta3R, Ogg1, osa, p53, park, Pgm1, Phb1, phu, Pi3K21B, Pi3K92E, Pkc53E, PolD1, PolE1,
Pten, Pvf1, Raf, Ras85D, Rbf2, rl, RnrS, Rrp1, run, RunxA, RunxB, Sb, Ser, SF2, Sf3b1, sgg, shf, Skp2, Smox, Smr, Sos, SPARC, spel1, Spn28Dc, Spn85F,
spo, spok, Spx, srl, St1, St3, stg, Stlk, syd, tai, tefu, Tehao, Tes, Timp, Tl, Toll-9, Top2, trx, TSG101, Tsp42Ef, Tsp66E, Tsp96F, twe, Ube3a, Ugt302K1,
Ugt35C1, Ugt49B2, vkg, vtd, wit, Wnt2, Wnt5, Xpd, XRCC1, zfh2
